# convergent extension involved in organogenesis

Organism: Danio rerio
Source: ZFIN single-gene phenotypes, by affected structure or process
Aspect: biological process

The morphogenetic process in which an epithelium narrows along one axis and lengthens in a perpendicular axis contribution to the shaping of an organ.

Genes whose perturbation gives this phenotype (2):
- eaf1 (ELL associated factor 1): (disrupted) AB + MO1-eaf1 ZDB-PUB-090424-17
- eaf2 (ELL associated factor 2): (disrupted) AB + MO1-eaf2 ZDB-PUB-090424-17

Further genes annotated to more specific terms (36):
ccn2a, cdc73, cdh2, cemip2, ctr9, def6a, dvl2, dvl3a, ext2, gata5, gnptab, grk5, lrp5, lurap1, paf1, pdgfra, pigp, psmb1, ptk7a, robo1, rtf1, s1pr2, slc35b2, slit2, snai1b,
socs4, sox32, swap70b, tbx16, tbxta, tdgf1, uxs1, vangl2, vegfaa, wnt5b, yap1

Identifier: GO:0060029
Parent terms: is a convergent extension; part of animal organ development
Child terms with annotated genes: chondrocyte intercalation involved in growth plate cartilage morphogenesis (5); convergent extension involved in neural plate elongation (10); cardioblast migration to the midline involved in heart field formation (16); convergent extension involved in nephron morphogenesis (3); convergent extension involved in notochord morphogenesis (3)
